GO term: glycolipid floppase activity
Species: Sus scrofa
Database: Gene Ontology annotations
Description: Catalysis of the movement of a glycolipid from the cytosolic to the exoplasmic leaflet of a membrane, using energy from the hydrolysis of ATP.
Identifier: GO:0034202
Synonyms: glycolipid floppase activity (cytosolic to exoplasmic leaflet)
Parent terms: is a floppase activity
Aspect: molecular function
Evidence codes: IEA electronic annotation

Genes annotated directly (1):
- RFT1 (RFT1 homolog): enables, IEA
